# aspartate carbamoyltransferase activity

Organism: Gallus gallus
Source: Gene Ontology annotations
Aspect: molecular function
Evidence codes: IBA biological aspect of ancestor; IEA electronic annotation

Catalysis of the reaction: L-aspartate + carbamoyl phosphate = N-carbamoyl-L-aspartate + H+ + phosphate.

Genes annotated directly (1):
- CAD (carbamoyl-phosphate synthetase 2, aspartate transcarbamylase, and dihydroorotase): enables, IEA; IBA

Identifier: GO:0004070
Parent terms: is a carboxyl- or carbamoyltransferase activity
